# PMC7327976-mmc3.xlsx-down In CKD-Gene Symbol - Human HUGO HGNC Entrez Gene Gene Symbol - Mouse Entrez Gene KEGG

Organism: Homo sapiens
Source: Enrichr library Rummagene signatures
Set type: gene sets mined from supplementary tables of open-access papers
Resource: https://rummagene.com/

Labelled down (61):
- ACR (acrosin)
- APOD (apolipoprotein D)
- B4GALT1 (beta-1,4-galactosyltransferase 1)
- BMP15 (bone morphogenetic protein 15)
- C6 (complement C6)
- CHST10 (carbohydrate sulfotransferase 10)
- CLU (clusterin)
- CPA3 (carboxypeptidase A3)
- CRISP1 (cysteine rich secretory protein 1)
- CRLF2 (cytokine receptor like factor 2)
- DEAF1 (DEAF1 transcription factor)
- EDA (ectodysplasin A)
- EPHB2 (EPH receptor B2)
- FBLN1 (fibulin 1)
- FGF6 (fibroblast growth factor 6)
- GABRA2 (gamma-aminobutyric acid type A receptor subunit alpha2)
- GREM2 (gremlin 2, DAN family BMP antagonist)
- GYPA (glycophorin A (MNS blood group))
- GYPB (glycophorin B (MNS blood group))
- GYPE (glycophorin E (MNS blood group))
- HILPDA (hypoxia inducible lipid droplet associated)
- HYAL3 (hyaluronidase 3)
- ID1 (inhibitor of DNA binding 1)
- IL24 (interleukin 24)
- IL36RN (interleukin 36 receptor antagonist)
- INHA (inhibin subunit alpha)
- ISLR (immunoglobulin superfamily containing leucine rich repeat)
- ITGB3 (integrin subunit beta 3)
- LALBA (lactalbumin alpha)
- LAMC2 (laminin subunit gamma 2)
- MAGT1 (magnesium transporter 1)
- MAP3K9 (mitogen-activated protein kinase kinase kinase 9)
- MFAP3L (microfibril associated protein 3 like)
- MGAT4B (alpha-1,3-mannosyl-glycoprotein 4-beta-N-acetylglucosaminyltransferase B)
- MRPL2 (mitochondrial ribosomal protein L2)
- MTCL2 (microtubule crosslinking factor 2)
- NT5DC3 (5'-nucleotidase domain containing 3)
- PDGFRA (platelet derived growth factor receptor alpha)
- PDGFRL (platelet derived growth factor receptor like)
- PF4 (platelet factor 4)
- PF4V1 (platelet factor 4 variant 1)
- PIGR (polymeric immunoglobulin receptor)
- POGLUT2 (protein O-glucosyltransferase 2)
- PRB1 (proline rich protein BstNI subfamily 1)
- PRB2 (proline rich protein BstNI subfamily 2)
- PRB3 (proline rich protein BstNI subfamily 3)
- PRB4 (proline rich protein BstNI subfamily 4)
- PRH1 (proline rich protein HaeIII subfamily 1)
- PRH2 (proline rich protein HaeIII subfamily 2)
- PRLR (prolactin receptor)
- QPRT (quinolinate phosphoribosyltransferase)
- RAPGEF5 (Rap guanine nucleotide exchange factor 5)
- RCN2 (reticulocalbin 2)
- RSF1 (remodeling and spacing factor 1)
- SFTPC (surfactant protein C)
- SOD3 (superoxide dismutase 3)
- SPARC (secreted protein acidic and cysteine rich)
- SPOCK3 (SPARC (osteonectin), cwcv and kazal like domains proteoglycan 3)
- SPON1 (spondin 1)
- STC2 (stanniocalcin 2)
- STX1A (syntaxin 1A)

Study: PMC7327976
